Compound: TB 21007
Species: Homo sapiens
Database: Probes & Drugs

Targets (8):
- LRRK2 (leucine rich repeat kinase 2): biochemical pActivity 5.26
- GABRB3 (gamma-aminobutyric acid type A receptor subunit beta3): biochemical pActivity 7.8
- GABRG2 (gamma-aminobutyric acid type A receptor subunit gamma2): biochemical pActivity 7.8
- GABRG3 (gamma-aminobutyric acid type A receptor subunit gamma3): biochemical pActivity 7.7
- GABRA1 (gamma-aminobutyric acid type A receptor subunit alpha1): biochemical pActivity 7.7
- GABRA3 (gamma-aminobutyric acid type A receptor subunit alpha3): biochemical pActivity 7.7
- GABRA5 (gamma-aminobutyric acid type A receptor subunit alpha5): biochemical pActivity 8.8
- GABRA2 (gamma-aminobutyric acid type A receptor subunit alpha2): biochemical pActivity 7.8
